Haloarcula argentinensis: curated Gene Ontology annotations
Source: UniProt-GOA
Evidence codes: ISS sequence or structural similarity

plasma membrane (cellular component, GO:0005886)
- cop1 (Cruxrhodopsin-1): located in, ISS
